Organism: Homo sapiens
Source: DSigDB
Evidence: PubChem bioassay activity

Targets (2):
- CYP3A4 (cytochrome P450 family 3 subfamily A member 4): Potency 19.9526 uM
- DRD3 (dopamine receptor D3)

Compound: 5-Methylurapidil
